microRNA family: miR-331-3p
Species: Mus musculus
Database: TargetScan Mouse
Method: predicted from conserved seed matches in 3' UTRs; 8mer sites are usually the strongest, then 7mer-m8 and 7mer-A1

Predicted targets whose best site is 7mer-1a (28):
Chic1, Cmklr1, Cnot2, Cpd, Csnk2a1, Ctnnd1, Eif4a1, Fam135b, Gjc1, Gm28635, Itga9, Jade1, Nacc1, Naif1, Ncor2, Nisch, Otud5, Plekhm3, Prtg, Rdh14, Rnf144b, Rtn4rl1, Sinhcaf, Tasor, Tmem260,
Traf4, Trim11, Wiz

Predicted targets whose best site is 7mer-m8 (102):
- Mcrip2 (MAPK regulated corepressor interacting protein 2)
- Fbxo41 (F-box protein 41)
- Furin (furin, paired basic amino acid cleaving enzyme)
- Ypel4 (yippee like 4)
- Tmem258 (transmembrane protein 258)
- Hnrnpa1 (heterogeneous nuclear ribonucleoprotein A1)
- Chtf8 (CTF8, chromosome transmission fidelity factor 8)
- Abhd17a (abhydrolase domain containing 17A)
- Rhpn1 (rhophilin, Rho GTPase binding protein 1)
- Stk25 (serine/threonine kinase 25 (yeast))
- Kdm6b (KDM1 lysine (K)-specific demethylase 6B)
- Exoc3l2 (exocyst complex component 3-like 2)
- Ldlrap1 (low density lipoprotein receptor adaptor protein 1)
- Rap1a (Rap1a member of RAS oncogene family)
- Prdm8 (PR domain containing 8)
- Mbd6 (methyl-CpG binding domain protein 6)
- Neurod2 (neurogenic differentiation 2)
- Diablo (diablo, IAP-binding mitochondrial protein)
- Ubald1 (UBA-like domain containing 1)
- Ccdc43 (coiled-coil domain containing 43)
- Kcne4 (potassium voltage-gated channel, Isk-related subfamily, gene 4)
- Trim7 (tripartite motif-containing 7)
- Dnajc27 (DnaJ heat shock protein family (Hsp40) member C27)
- Rnf24 (ring finger protein 24)
- Arhgap4 (Rho GTPase activating protein 4)
- Fxyd6 (FXYD domain-containing ion transport regulator 6)
- Ptchd4 (patched domain containing 4)
- Slc25a1 (solute carrier family 25 (mitochondrial carrier, citrate transporter), member 1)
- Acsl1 (acyl-CoA synthetase long-chain family member 1)
- Ccdc85b (coiled-coil domain containing 85B)
- Rc3h2 (ring finger and CCCH-type zinc finger domains 2)
- Ddo (D-aspartate oxidase)
- Etv3 (ets variant 3)
- Emx2 (empty spiracles homeobox 2)
- Atxn7l3b (ataxin 7-like 3B)
- Tceanc2 (transcription elongation factor A (SII) N-terminal and central domain containing 2)
- Kpna6 (karyopherin subunit alpha 6)
- Anapc15 (anaphase promoting complex C subunit 15)
- Nbea (neurobeachin)
- B4galt5 (UDP-Gal:betaGlcNAc beta 1,4-galactosyltransferase, polypeptide 5)
- Zfp609 (zinc finger protein 609)
- Rarg (retinoic acid receptor, gamma)
- Ptgis (prostaglandin I2 (prostacyclin) synthase)
- Cetn3 (centrin 3)
- Dll4 (delta like canonical Notch ligand 4)
- Ccdc154 (coiled-coil domain containing 154)
- Edc3 (enhancer of mRNA decapping 3)
- P3h4 (prolyl 3-hydroxylase family member 4 (non-enzymatic))
- Coa7 (cytochrome c oxidase assembly factor 7)
- Bmpr1b (bone morphogenetic protein receptor, type 1B)
- Adora1 (adenosine A1 receptor)
- Carmil3 (capping protein regulator and myosin 1 linker 3)
- Ap2a1 (adaptor-related protein complex 2, alpha 1 subunit)
- Asb10 (ankyrin repeat and SOCS box-containing 10)
- Hoxb8 (homeobox B8)
- Aak1 (AP2 associated kinase 1)
- Nkiras2 (NFKB inhibitor interacting Ras-like protein 2)
- Rbm15 (RNA binding motif protein 15)
- Tbc1d2 (TBC1 domain family, member 2)
- Phc2 (polyhomeotic 2)
- Etnk2 (ethanolamine kinase 2)
- Lrrc14 (leucine rich repeat containing 14)
- Atg16l2 (autophagy related 16 like 2)
- Mideas (mitotic deacetylase associated SANT domain protein)
- Plpp7 (phospholipid phosphatase 7 (inactive))
- Hes7 (hes family bHLH transcription factor 7)
- Zbtb39 (zinc finger and BTB domain containing 39)
- Gprin2 (G protein regulated inducer of neurite outgrowth 2)
- Ripor1 (RHO family interacting cell polarization regulator 1)
- Mllt6 (myeloid/lymphoid or mixed-lineage leukemia; translocated to, 6)
- Atp1b4 (ATPase Na+/K+ transporting, beta 4 polypeptide)
- Atxn7l3 (ataxin 7-like 3)
- Fam78b (family with sequence similarity 78, member B)
- Gm17484 (predicted gene, 17484)
- Pabpn1 (poly(A) binding protein, nuclear 1)
- Rab5b (RAB5B, member RAS oncogene family)
- Lmtk3 (lemur tyrosine kinase 3)
- Mpp2 (membrane protein, palmitoylated 2 (MAGUK p55 subfamily member 2))
- Dnajb5 (DnaJ heat shock protein family (Hsp40) member B5)
- Vwa3b (von Willebrand factor A domain containing 3B)
- Btbd9 (BTB domain containing 9)
- Csnk1d (casein kinase 1, delta)
- Phlpp1 (PH domain and leucine rich repeat protein phosphatase 1)
- Rims4 (regulating synaptic membrane exocytosis 4)
- Npc2 (NPC intracellular cholesterol transporter 2)
- Hpd (4-hydroxyphenylpyruvic acid dioxygenase)
- Crim1 (cysteine rich transmembrane BMP regulator 1)
- Parp10 (poly (ADP-ribose) polymerase family, member 10)
- Cbfa2t3 (CBFA2/RUNX1 translocation partner 3)
- Xpo7 (exportin 7)
- Tamalin (trafficking regulator and scaffold protein tamalin)
- Slc39a5 (solute carrier family 39 (metal ion transporter), member 5)
- Dph1 (diphthamide biosynthesis 1)
- Ankrd52 (ankyrin repeat domain 52)
- Ptpn6 (protein tyrosine phosphatase, non-receptor type 6)
- C1qb (complement component 1, q subcomponent, beta polypeptide)
- Alx4 (aristaless-like homeobox 4)
- Cdr2l (cerebellar degeneration-related protein 2-like)
- Socs1 (suppressor of cytokine signaling 1)
- Tspan18 (tetraspanin 18)
- Exoc7 (exocyst complex component 7)
- Tbc1d10b (TBC1 domain family, member 10b)

Predicted targets whose best site is 8mer (132):
Ocel1 Psme3 Fgf23 Pax7 Cux1 Meis1 Ntrk3 Uvrag Meis2 Brk1 Carhsp1 Gm17349 Triobp Wnk1 Tnfaip1 Tox4 Psd4 Scd2 Ptpn2 Slc18a1 Tmem151a Zfp652 Thsd7b Ptgir Slc11a1
Uggt1 Elapor1 Nrn1 Cnot10 Dnajb12 Usp5 Yif1a Zcchc24 Magix Tmem181a Cask Asb2 Camk2a Fndc4 Adgrl3 Dlg4 Lgi3 Tbc1d10a Cpsf2 Tmem169 Glg1 Wdr81 Pimreg Exd2 Ikbke
Bmf Slc39a14 Fbxl19 Rflna Septin11 Vps33a Lmtk2 Gpr26 Ptprd Reep6 Fam171a1 Wwp1 Ubl3 Syt7 C1ql3 Nmur1 Rs1 Pdgfrb Bmp8a Rapgef1 Chp2 Itga3 Hoxc4 Cidea Nrp2
Acvr1b Zfp598 Fxr2 Vav2 Aagab Atp6v0e2 Cx3cr1 Rab39a Rangap1 Dennd4a Barhl1 Aff1 Pip4k2c Zfp523 Trim56 Cd300lg P2rx5 Igf1 Chst10 Mnt D430019H16Rik Prdm11 Ntn1 Grin2b Rab1b
Mtcl2 Dele1 Igf2bp1 Atoh8 Erg28 5830462I19Rik Pnkd Fezf2 Mslnl Rab37 Cacnb1 B4galt2 Ric8b Ints1 Smarcd1 Hhipl1 Clmn Nlrp6 Raf1 Dctn4 Trim39 Rapgef2 Pou2f1 Cdh6 Ints3
Nectin1 Sntb2 Kif1a Gpr39 Crebrf Trim62 Phc3
